DGIdb Drug Targets 2026
Organism: Homo sapiens
Source: Harmonizome
Sets of proteins targeted by drugs by data aggregation

TACR1 (SUBSTANCE P-OME)
HRH1, KCNH2 (CHLORPHENIRAMINE MALEATE)
SLC6A4 (PAROXETINE MESYLATE)
GPR27 (COMPOUND 1A [PMID: 27184081])
RET (COMPOUND 1 [PMID: 34917254])
TGFBR1 (SD-208)
GPR3 (RTI-19318-32)
GNRHR (HISTRELIN)
EHMT2 (PUTRESCINE DIHYDROCHLORIDE)
CHRM3, CHRM1 (CEVIMELINE HYDROCHLORIDE)
SLC18A2 ([125I]IODOVINYL-TBZ)
GGPS1 (COMPOUND 47 [PMID: 18800762])
GRIN3B, GRIN3A, GRIN1, GRIN2D, HRH1 (ORPHENADRINE; A tertiary amino compound which is the phenyl-o-tolylmethyl ether of 2-(dimethylamino)ethanol. (Chemical Entities of Biological Interest Ontology, CHEBI_7789))
SLC14A1 (COMPOUND 1A [PMID: 23597791])
SIRT1 (EX-527)
OPRL1 (AC-RYYRIK-NH2)
MCHR1 (S36057)
DGAT1 (COMPOUND 5B [PMID: 25349648])
CYP3A4 (TDI-015051)
PGR (TELAPRISTONE ACETATE)
KDM4E (SODIUM AMINOSALICYLATE)
MMP13 ([18F]FMBP)
IGF1R (RINFABATE)
CHRM2, CHRM3 (FESOTERODINE FUMARATE)
GNRHR ([HIS5,D-TYR6]GNRH)
LIPA (SEBELIPASE ALFA)
NPFFR2, NPFFR1 (1DME)
HMGCR (COMPOUND 9 [PMID: 1992149])
GRIN2C, OPRM1 (LEVORPHANOL)
PTGS2 (SC-58125)
